Organism: Rattus norvegicus
Source: Gene Ontology annotations
Aspect: cellular component
Evidence codes: IBA biological aspect of ancestor; ISO sequence orthology

Genes annotated directly (2):
- Clcf1 (cardiotrophin-like cytokine factor 1): part of, ISO
- Cntfr (ciliary neurotrophic factor receptor): part of, IBA; ISO

GO term: CNTFR-CLCF1 complex
A protein complex that is composed of two soluble ciliary neurotrophic factor receptor alpha subunits (product of the CNTFR gene) and two molecules of cardiotrophin-like cytokine factor 1 (product of the CLCF1 gene). The complex is secreted into the extracellular space.
Identifier: GO:0097059
Parent terms: is a extracellular protein-containing complex
